# MAX NB4 HG19

Organism: Homo sapiens
Source: ChEA3, ENCODE ChIP-seq library
Content: genes bound by the factor in one ENCODE ChIP-seq experiment

Putative targets (1843):
ANAPC13, ACBD7, KIF2C, ZNF451, UNC45A, VASP, E2F2, NOSIP, AGL, F2RL3, BRIX1, ABHD17C, BSN, POMT2, ZSCAN16, RCC1, ATRN, TM2D2, TBC1D19, LYRM4, RRN3, ATG4C, UBE2L3, THPO, TYW1B,
MAP4K3, TMX2-CTNND1, CFDP1, ERLIN1, ABHD14B, ERH, SLC49A4, APH1B, CEP20, MRPL1, ADGRD1, SMARCA5, CPLX3, PBXIP1, CES3, NHLRC2, S100Z, CYTL1, FAM149B1, PTBP1, CGGBP1, RNF11, SKA3, EMC4, P2RY1,
DHODH, POLD2, EAF1, DCBLD2, FTX, FFAR4, EFNA4, PCYOX1L, UBE3D, CEBPE, SPG21, SIK3, RNF25, WDR77, CD93, ARL1, SCD5, ZFHX2, ZNF275, GRN, ARHGAP30, SUPT5H, RNF216, HELB, TMED7-TICAM2,
DUSP18, CNNM4, HLTF, SLA2, WDR90, TATDN3, IGFBP2, H4C3, FASTKD3, CFAP43, OR1F2P, POLR3GL, IDE, TSLIG3A, LY75, CSRNP2, PRKN, ZNF74, LGALS9C, ARAP2, BTF3L4, IFNA2, POP1, MAVS, KLHDC3,
RPL36A-HNRNPH2, SRGN, RANBP3, CD99L2, EPG5, EIF2B3, TMED10, ZKSCAN4, TBCE, BBS4, RRP15, DYNC1LI2, N4BP2, CYTIP, RPL35A, MAN2B2, VRK3, SYP, APTX, TCIRG1, PMM1, ZNF90, HECA, SH3BGRL3, DSCC1,
ZNF707, GOLGB1, EVA1B, TMEM94, KAT7, GPALPP1, MLKL, CEP72, DPP3, UBXN2B, NCAPD3, PAFAH2, VTA1, RNPS1, DNASE2, PDCD5, VPS26C, PSMG3-AS1, SAP30, RPS16, DCAF10, PLA2G12A, NKG7, PUSL1, FCN1,
BPNT2, GRHL1, KLHL17, VPS37B, TRIB2, CCDC34, HMGCL, ZC3H11A, ALDOA, APAF1, G6PC3, RPS15, ZNF600, RHBDD2, KHK, LASP1, FAM204A, CHCHD10, DMAP1, SOCS4, ACTN4, PSMD6, SFXN2, DPF3, GAPT,
SFXN1, STK38, MMAA, AXIN1, STOM, FLVCR2, PAXBP1, ANXA6, VCPIP1, RNF185, PEX11B, TRMT13, EIF2B1, PSMD5, ABCC5, ZNF564, MED18, LRBA, TRNP1, RARS2, APC, GEMIN4, WAS, RGS1, WASHC2A,
DCUN1D1, MOB3B, PPOX, INTS5, MIR3665, COIL, MED8, TMEM53, DDX20, PCED1A, OSBPL5, KNG1, PKIG, FGFR1OP2, UQCRFS1, EIF1B, GEM, BBS10, ZNF43, ERCC6L, TRAPPC2L, ZNF174, TAX1BP3, PSMD14, TMEM107,
KRABD4, VNN1, KIF24, ZNF621, SAMM50, TNFSF9, SRPK1, CTSW, FXR1, RANBP2, FOXK1, DPCD, ZNF333, PLEKHG5, PHB2, TFB1M, EIF4A2, PPP5C, SDC1, SLC35B2, SLC30A6, CYP4V2, RPS21, NUDCD1, AMFR,
LMTK3, UXT, HSF2, MTHFSD, RAD1, BCAS2, IP6K2, PRF1, MRPS10, ZNF354B, MAFF, DUSP5, TMEM100, PIAS2, ZNF724, HSPA5, PRKX, CASP9, STARD13, MMP17, ARL13B, LAMTOR1, CHCHD3, MED9, UVRAG,
SUCNR1, CLEC12A, ATP13A2, SPC25, MREG, PAQR3, ZNF317, IKZF1, TMEM60, FOXN3, CIT, DRG2, AOX2P, ZNF410, LPCAT4, PWP2, KIF18B, ZNF266, SRRM2, RNPC3, SLCO4C1, ZBTB35, POLA1, MRPS12, OSGEP,
DPY19L3, SLC38A7, EZR, PPP2CB, CHCHD5, SIKE1, USP45, SPNS2, DAP, PGPEP1, TUBA1A, ICOSLG, ATRX, RPP40, LEMD2, FIZ1, ABT1, RND1, ZFP36, DCTN1, ZNF708, PXMP4, ICAM4, ZNF773, ADPGK,
IL10RA, EID2, TMEM120A, CTNS, UBE2T, CENPQ, WASHC2C, ZRANB3, ANKHD1, PIR, RPL41, NARS1, ARNT, UQCRQ, PMS2P3, BCRP2, SETX, CCDC51, MTERF4, B4GALNT1, GFUS, ATP23, DNAJC14, WDR54, POLR3F,
PSMB7, LINC00299, FOSL1, BMX, HEATR5B, MRPL39, ATP10D, PAPOLG, MACC1, HYCC1, KDM5C, SYNGR2, PIK3R3, CYB5R4, ZW10, CYP19A1, CYB561A3, ZNF695, ATAD1, ANXA5, H3C1, SIRT5, GREB1, SEZ6, ZNF91,
PLCG1, VAV2, FAM86FP, GNAL, BLCAP, ELMOD2, CACNA2D1, PACSIN2, NEMF, CCRL2, ZMAT3, LCE3A, C1D, IL1B, CD2, CCDC137, DBI, LRRFIP2, MRPS27, ZNF8, UFM1, GLOD4, ATRIP, IST1, NUCB2,
RFX2, METTL2B, FKBP3, COMMD8, ZNF850, TMED7, DNPEP, KMT5B, GIMAP1-GIMAP5, PEPD, HSPA9, FA2H, METAP2, LGR4, MYL6, PARK7, NTSR1, FIG4, GALK2, H2BC15, SEC61G, DNAJC16, ZNF619, TTF1, TXNRD1,
PEX19, UAP1L1, USP8, GCC1, TRMT10B, CSNK1G1, PRMT5, SMAGP, IFT43, TMED1, PIGQ, PSMA6, NDUFV1, VPS13D, UQCR11, H4C2, SSX2IP, STAG1, IMP3, ICMT, ANKS1A, RAB5C, ZNF546, TMPPE, ARRDC2,
NAA38, BAK1, POM121, SKP1, CHPF, RNF10, TBCEL, FAM120AOS, FGL2, ELAC1, WDHD1, FAM234B, MYORG, EMC8, DDB2, TESMIN, SEMA3G, SAP30BP, LSM7, DDX39A, HNRNPUL1, METTL14, PHRF1, ENOSF1, RING1,
CC2D1A, PRKCG, SPCS1, ITGAL, KYAT1, CCT6B, LDLR, ZBTB3, CCDC88B, ZNF510, CKAP2, FBXO30, STAT1, SP3, GPATCH8, ZNF726, H1-10, ZNF224, TRIP4, MED28, PRKAB1, SNHG3, BRD10, KLHL23, CASTOR3P,
SAP18, ZNF582, HSD3B7, ATPAF1, YIPF2, DNAJC1, IFT57, RDM1, ACTR6, CDC42, RABGGTA, NOC2L, CFAP263, PKN3, ACADS, VCPKMT, CDC14A, G2E3, CPA6, MOAP1, MRPL2, UPF3B, NCKAP5L, SOD2, SLC9B1,
PLD4, BAX, SNRNP27, TSR2, IL21R, WDFY4, CD6, CRY1, CHAF1B, PPP2R3C, APOC2, CD33, ITGB1BP1, SHMT1, KDSR, TMSB4X, MICALL1, KXD1, SS18, KRCC1, NBR1, HDAC3, ZNF490, FBXW11, RINL,
RETN, UBE2E3, SLC25A6, ZNF589, ID1, BLVRB, ADNP2, SYNJ2, AVEN, STAT2, RAB5B, PTDSS2, APEX1, NPC2, ATXN2, RANBP1, MAP2K7, CAPN10, ZFYVE1, NPRL3, NABP1, ERGIC3, POLR2C, RPLP0, BCCIP,
SLC12A9, TXN, DHX38, KLHL5, NUTF2, NUSAP1, RMI2, SERP1, GSTM2, FUT7, ORAI3, CBL, URGCP-MRPS24, CHPF2, ANKMY2, CALHM1, ARHGAP33, BMI1, SMPDL3B, BLNK, RAB33B, THAP7-AS1, HOXC9, MFN2, RPL36A,
SMARCAL1, RNASEH1-DT, PTPRG, MRPL20, PSME3, ATF2, EDEM1, RIGI, SNAPC2, TOP3A, DNA2, CRTC1, CD22, FLAD1, TIMM17A, TAGAP, MRPL3, BMS1P4, PIGP, NEUROD4, HMGN2, SNAPC1, IWS1, PEX14, UTP14A,
TUT4, TECPR1, RCL1, ACP2, FAM89B, KIF16B, QSOX2, CCDC87, NHP2, RALGPS1, CRK, ARPC4-TTLL3, XRCC1, RPS6KB2, SNX8, SYK, AP5M1, ZNF551, PRKAR2B, DNAL1, MIR1208, NDUFS8, PDIA3, AKR1B15, PLIN3,
COMMD1, TACO1, EMC2, SMAP2, STAG3L4, RMND5B, ZNF749, NFE2L1, ANKRD26, DGCR6L, CTSD, CDK5RAP1, L3MBTL3, TSPAN5, NOL9, TM7SF3, ARFIP2, WRAP73, NDUFS5, SNX16, FAM32A, HIRIP3, UBXN1, SAFB2, RPS27,
ACVR1B, MRPL11, MCMBP, SLC25A44, ZNF440, EARS2, LNP1, TMEM63A, PCNA-AS1, ANKS1B, HARS1, SIK1, DHRS1, DYNC2I1, LENG8, FAM110A, MDM4, INPP5B, ORC3, RAB40C, TPH2, PSME1, PRKAA1, MBIP, CCDC28A,
MIR155, MIR3659, MTARC2, WDSUB1, TMEM115, METTL6, MRPL52, SHQ1, LINS1, DHX37, MARCHF8, THADA, FEN1, MUL1, CCT3, ZNF182, IFT88, MIEF1, SLC3A2, SENP5, TTLL5, CD86, HS2ST1, PORCN, CPSF2,
CDK11B, NDUFV3, ATP5F1D, ERN1, IFT172, COA8, ARV1, H1-3, NUAK1, ANTXR1, RNF6, SUMO1P1, SF3A1, USP53, FHIP1B, ADIPOR2, MIR4329, CRTAM, PPP1CA, SPTAN1, PIK3IP1, MSMO1, RASSF4, POP5, TMED3,
LMBRD2, FMNL2, RPL18A, PLAU, RALY, ZCCHC12, GTF3C3, APRT, COA7, INVS, PEX12, SLC39A9, ATP6V0B, ARSK, PSMD7, MED25, ITPK1, PES1, NF1, RNASEK, TOR3A, SRSF1, PPM1J, SMS, ZKSCAN1,
IRF2, EXOSC3, GTF2E1, LYN, AURKAIP1, ISOC1, CSNK1G3, FGF5, PELI1, ACTL8, ARMC7, LYST, NUP214, INO80B, POLL, ARFRP1, FDPS, ATP6V0A1, ZC3H7B, PCYOX1, EIF2S1, KLHL18, TRIM33, YAE1, DERL3,
POGLUT1, GHRL, VAPA, GRIK4, DDA1, FRG1, ZNF331, DNAJC18, TIMM8A, TMEM234, TOX4, GBGT1, CNP, BCAS4, LRRC34, CCR7, THOC1, MRM3, ASCC2, SIN3A, RAB7A, KBTBD2, ID2, MLF2, ABCA1,
XRCC5, NEK2, SLC19A2, ABHD11, NFYA, PFDN4, SPIN1, HLA-E, ITPR2, PCGF3, VGF, IFI16, ZNF143, MIR4767, NGFR, MVB12A, DCDC1, BCL6, ANAPC16, PCGEM1, SLC26A6, DHDDS, MIR658, ULK3, PIH1D2,
GLIS3, CRPPA, ZNF138, CDC45, ZNF566, PTGS1, TRIM56, N4BP3, CASC2, SEMA3A, TYW1, FAM171B, HSP90AB1, ERRFI1, DGCR6, SMARCA4, SURF1, DEDD, GOSR2, ENTREP3, MIR4469, TIMP1, DTL, ARHGEF18, RHOT2,
ZFYVE16, HAL, BCKDHB, MSH2, THSD1P1, PIGX, PACC1, PRAME, KIF21B, TP53BP1, RWDD3, USP32, MIR138-2, SNTB2, TREM1, ING3, TMX2, CYP51A1, ZNF585A, PTX3, SLC25A43, API5, ZNF781, POGZ, GATC,
MAD2L1BP, GNL3, GFER, DPH5, DNAJC27, QSOX1, MIF4GD, TLCD3A, NAPRT, CD4, DUS4L, TRAM2, KIF3C, HEATR1, ZFYVE27, TRIAP1, DOP1B, ZNF322, ROMO1, ZNF799, NDUFA7, COG4, YLPM1, CDC6, SF1,
FAM3A, TIMM10B, CDHR2, LMO4, ACCS, RRM1, SIGLEC5, FBXL9P, PDZD11, LY75-CD302, USP15, COQ10B, TOR1B, PRR14L, KLHL28, TAB1, COQ9, PTX4, FPR1, SPSB1, NDUFS3, STX4, NKX3-2, SLC38A10, PLIN2,
EMC3, ZNF530, EHD1, MIR1976, TICAM1, ANAPC1, RPL26L1, EIF4A3, CEP290, RALGDS, DPYD, NICN1, TECR, CGRRF1, MIR3175, TEF, AP1S1, KLHL6, SAR1A, RBM23, NXN, CERS2, CRLS1, ARHGAP45, PRPSAP2,
EIF3G, BATF2, CHERP, MYO1F, PSMB6, CCND1, UBA52, ZNF577, MAD1L1, EPS8, ZNF76, GOLGA7, MTFR1L, TLR10, RPL39, TRIM37, ANXA4, ZMPSTE24, MIR4470, THAP9, PTPN9, FRS2, CXCR2, SIX1, NCKAP1L,
RLF, DLX3, MAPK8IP3, ZNF292, TMED8, CLASP2, IFT22, COMMD4, DNAJC28, NUB1, UCK1, SDF4, ALAD, RALGPS2, SH2D3C, NOL3, BPI, KCTD18, KLF10, CDCA5, CD48, ZC3H10, MIR3180-5, ZNF682, STX12,
DTWD2, MAPK14, IFT46, ANK2, WDR7, SRF, POLE4, CLCN5, EIF3B, HSD17B6, FHL3, DACH1, XRCC3, DNMT3A, RPS7, MELTF, CSTF3, YWHAB, FZD3, WDR55, LYRM7, SNX10, CCDC22, RALB, UBE2I,
RAD52, ZNF70, ATF7, ALG3, ATP5MC1, ADAM17, SERINC5, VAMP3, PFDN5, PIK3AP1, SERPINB8, MIR1281, ATP6V1C1, EML5, RWDD4, ABCC4, NEK6, DZIP3, ORMDL3, RPL37, USP21, KCNQ5, EXOSC7, DPY30, CACNB1,
NAT9, CDCA2, HILPDA, EIF3J, ZNF253, VCF1, RIN3, STOML1, EIF4E2, ADSL, PFAS, PRDX2, CD79B, USP33, DXO, MAPT, WWC2, ZNF225, ZC3HC1, GPS2, VPS13B, JDP2, SRRM3, GUK1, SNX9,
ZNF525, MIR4437, DELE1, GPR183, BRD3, S100A8, CHRNA5, LTBR, STT3B, ZNF142, WDR5B, MPG, TBC1D13, SETD2, KIZ, ARL2-SNX15, YIPF5, HHLA1, POLG, ZNF202, ACRBP, CEP57L1, RPA2, RGS2, HIF1AN,
NFKBID, SREBF2, SPAG9, ZNF350, NRXN2, H1-10-AS1, NSG2, CWC25, SLTM, XK, TCTN2, ZNF335, DEFB1, PLRG1, CALB2, GUSBP4, C1QL4, ABCG1, ASCC3, AKTIP, METTL18, NXF3, BRAP, PTPRCAP, NVL,
PPIE, VPS16, COA4, RALA, ODF2L, ERP29, FCER1G, MIR484, AP1G1, NEU1, PTAR1, TIMM10, NAPA, PLXNA2, HBP1, SIRT6, GGACT, KRR1, RAD51C, NDUFB10, ABAT, PIEZO1, ESYT3, ZNF445, SNHG6,
GNPNAT1, MAPKBP1, NDUFA3, TRAPPC4, SACK1G, PSMC3, S100A6, SNX19, LRRK2, ZNF610, RPL4, CRLF3, ZNF529, FBXO34, OSTCP1, MTRF1L, ATN1, PRAM1, H4C9, POLR3C, ZBTB1, DONSON, LRCH3, CUL2, MIR3649,
MAPKAPK3, CCDC127, CELF6, CIAPIN1, SWI5, SRP19, NSMCE1, MRPS14, ZSCAN9, NUP93, SLC25A39, RNASET2, GGCX, MRPL24, SERAC1, TFIP11, SLC15A4, LAGE3, FASTKD4, RPP30, CHST13, HIP1R, UBP1, SEPTIN7P2, NFATC2IP,
KIAA1586, PALS1, ANKRD54, HACD2, MMAB, PRPF3, NDUFAF3, RSRC2, PIH1D1, TP53, R3HDM4, CD68, ATXN7L1, KIAA1143, FLYWCH1, PLXNB3, FAM111A, MGRN1, ADH5, CDK11A, UNC93B1, DMAC2L, TSEN15, TCFL5, ACTG1,
GPATCH2, ADAM22, NCAPG, THAP2, PABIR2, CCDC71, NME3, BBS7, FAM86C1P, NTAN1, CEP76, TRMT1, IBA57, SSBP1, CHP1, ZNF382, DDX5, RNF144A, NDUFA6, LRRC1, XYLB, GON4L, ANKHD1-EIF4EBP3, IL17RD, IFIH1,
SMG6, CCDC117, RANGAP1, ANKRD18B, SERTAD1, HEXD, EEA1, FAM89A, MORC1, GTSF1, EDC4, MSL2, ZNF493, RBM5, TIA1, RTL8C, UTP18, TMEM14C, STRIP2, CASS4, FNIP1, USP19, SLBP, FKBPL, PPM1H,
CMC1, PDIA6, TK1, SIRT2, POM121C, GRB2, LMTK2, SSR3, TBCCD1, ZDHHC6, SLC25A16, MT1X, AIMP2, CD274, NSRP1, PIGN, FZD1, AGO3, XRCC4, PARS2, RELL1, PDIA4, LY96, ACER3, MTRR,
AMACR, CDC25C, UPF2, GRIPAP1, B9D1, TAF13, TEX22, EID1, OGDHL, COA3, ZNF628, MED4, ZNF213, SLC27A4, CDKN2AIP, TOP3B, IRAG2, STXBP1, HEBP1, MRPL28, MFAP1, LHX2, UBE2D4, FRMD6-AS1, SERTAD2,
CEP112, RBM34, NGRN, MAP2K3, ATL3, CPSF4, HIGD2A, SLC71A1, FBXO21, PIP4K2C, PIGT, NEK7, PPIEL, EDEM2, POLA2, CISH, CRACR2B, DNAJC10, WARS1, DNAJC17, DESI1, TMEM65, CPA3, DYRK3, CCR4,
HYAL3, ZNF669, ANKRD16, CFAP53, CDS1, CDC7, BRMS1, PIGC, ATP5PO, RBM17, NSUN6, GUSBP1, TSLIG3C, SIGLEC10, POLR1F, TMEM59, SLC66A2, TMEM106B, SGSM3, DISC1, CHCHD4, LARS2, P2RY11, PLEKHF2, MIEF2,
GPAA1, FBXW9, SPPL2B, TJAP1, RRP7A, ARHGEF40, WDR31, GFOD2, SIAH1, HVCN1, CNOT4, APEH, MMACHC, FKTN, CCNA1, APBA3, CNOT1, PRECSIT, RBM33, KCNT1, FAM47E, RRM2, SMPD3, QTRT2, CCDC24,
BLM, EFR3A, MIR1538, CBFA2T2, DHX40, ACO1, PCNT, TNFAIP6, NUP133, MMS19, GAPDH, WDR53, CPTP, TPCN1, ARL6IP5, NECAP1, RPS6KA5, KIF4A, SMCHD1, MARS1, ABCF2, DPH2, CEP68, ARL2, ITM2C,
SERPINF1, AKR1A1, NXT1, SERPINB1, CR1, DRG1, XYLT2, PI4KA, NLRX1, GNPTG, RAB10, OCIAD1, HABP4, PYGB, FAM174A, MAP3K15, GET1, TMEM184C, COPE, TESK1, SLU7, SLC7A5, TMEM120B, IQCC, CAPN5,
SLC25A3, ARHGAP24, RPL23A, HSDL1, OIP5, ESR2, CCDC107, CYSLTR1, RNF32, SC5D, PHLDA1, DRAP1, NAP1L4, HAUS5, MKS1, IGSF3, TPR, SPOPL, SUN1, MAGOH, IER3IP1, WDTC1, SYAP1, B3GALNT2, SETD1B,
AASDHPPT, NPHP4, MIR3928, DHX8, DDX46, GSTZ1, ZNF622, KLHL2, MGAT2, ZIC2, EXOC5, CRLF2, VPS41, TM6SF1, GOLGA5, ITGB3BP, WDPCP, HDLBP, TLE4, ALAS1, PGS1, NOD1, LENG1, GJC3, CUL9,
IGBP1, USP13, BMAL2, RIOK1, IL17D, TSFM, THUMPD2, DNAJC24, ZNF286B, CLEC16A, UBR1, STK11IP, METTL2A, HCFC2, RNASEH2A, AP1AR, ZNF83, COX4I1, OFD1, ALS2, KMT2E-AS1, ABHD2, GPS1, SKA1, IQGAP3,
ERVFRD-1, TLL2, RPL18, TAF10, ANKRD22, GPR155, BBS12, MIR145, YJU2, MMD, PPM1F, MIR648, MARK3, RMND1, NUCLEOLIN, TMEM167A, LUC7L3, STRADB, SLC35E4, EFHC1, MRPS15, PSMC1, GPR108, YKT6, DENND1A,
HELZ, GIMAP1, PISD, PDCD7, TMEM203, C5AR2, KIF9, CCNB1, EMG1, PLAGL2, ISOC2, WSB2, RECQL, MCM3, CASC3, COMMD6, ANKRD31, GBP2, NIPAL3, EXOSC1, EIF2AK3, AKT2, HSPH1, RFK, FAM86HP,
LHPP, CREB3, TTPAL, ZNF771, METTL3, DDOST, TSPAN31, VTI1A, TCTA, FAM24B, PAIP2, AK9, DDX54, PPP1R15A, CCDC121, ERCC6, AREL1, TMEM223, TCEA1, AP2A2, NDE1, ELP4, PECR, MRM1, PLEKHO1,
VPS11, DSN1, ZNF684, CEP85, USP39, SLF1, ZFAT, NUP85, WDFY1, TMEM35B, BARD1, ZPR1, LRRC8A, ADAP1, KIAA1958, APBB2, DRC2, ZNF45, ARFGAP1, DNAJC27-AS1, PPIH, OAZ1, STN1, FAM117B, ZNF813,
TBC1D22A, GINS2, SRRM1, UBE2A, SNHG9, AARS2, MRPS16, WDR1, SNHG10, CDK18, CYTH4, MTFR1, REPS2, PDLIM7, SPOCK1, DNAJC9, MTERF2, PIGL, ADGRG3, SCFD1, ACSF3, AGAP2, CNKSR3, CLEC17A, PURB,
MCM8, GNGT2, EXOSC9, CYB561D2, MED27, POLR1G, E4F1, TAF6L, TMEM184A, ZNF286A, UBE2G2, PKMYT1, OS9, LETM2, ZNF845, TOPBP1, SPP1, PROK2, METTL27, RPL13, BUD23, INO80D, TYK2, NPHP1, SAAL1,
TMF1, SLC45A4, CTDSPL2, TNFRSF1A, ARMC2, RPL32P3, FAM43A, SLC16A3, CDKL3, OSBPL3, DYNLT3, TMTC2, PEMT, POLR3K, RNU11, CENPE, KIFAP3, PAK4, WARS2, SRGAP3, MRPL27, GTF3C5, PMVK, KIAA0825, ASAP1,
SLC37A3, KDM5A, LDLRAD3, DYNC2H1, LIMK2, TROAP, WNT11, ARHGEF16, RAET1K, SLC30A9, LTV1, IGFLR1, CRBN, DDX47, KIAA0319, SPAG8, DCAF7, EXT2, SMG8, GRPEL2, GSTM4, NDUFA8, SLC4A11, HSPE1, NCF4,
WRAP53, COPS7B, TMEM131, MTRF1, NDUFAB1, ZNF443, HSPE1-MOB4, MDGA1, MIR595, IL4R, DRC8, MIR1207, WBP11, WDR33, OXER1, GAN, AKAP11, EIF3I, ELMO2, PRPF8, SYCE2, FAM171A2, TMCC1, ZBTB24, QRSL1,
DNAJC8, TRAK2, MCFD2, FAM78A, MPI, GLB1L, ACAD11, HDHD2, SNORA57, FAM20B, RGL2, NUDT5, PRR13, PACRGL, KLHL36, LONP1, SCML2, STAM, HEY2, DIS3L2, SEPSECS, TMEM170A, ERI1, SURF2, POLR1E,
LMBR1L, GBF1, SPOCK2, ABCD4, MIR3615, PLEKHA6, TXLNB, ALG12, VTRNA1-3, COPS4, ANPEP, SEC11C, APBB1IP, AKAP8L, HELLS, ABCA17P, OAS3, BTBD10, CCP110, CIAO3, RNF8, ELP3, USP25, PILRB, H2BC10,
CARS1, GTF3C6, CTDSP2, MED30, NHERF1, RBM26-AS1, CORO2A, NUF2, CCNJL, INO80B-WBP1, STAP1, CDC23, HSD17B10, CHMP2B, GPN3, NDOR1, WASF2, CENPK
